# decreased interleukin-13 secretion

Organism: Mus musculus
Source: Mouse Genome Informatics, Mammalian Phenotype annotations of single-gene genotypes

reduction in the production or release of a cytokine synthesized by T-cells that produces proliferation, immunoglobulin isotype switching, and immunoglobulin production by immature B-cells, and appears to play a role in regulating inflammatory and immune responses

Genes whose perturbation gives this phenotype (28):
- Il25 (interleukin 25): Il25<tm1Anjm>/Il25<tm1Anjm> PMID:16606668; Il25<tm1.1Cdon>/Il25<tm1.1Cdon> PMID:20154671
- Stim1 (stromal interaction molecule 1): Stim1<tm1.1Kuro>/Stim1<tm1.1Kuro> PMID:18059272
- Prkcq (protein kinase C, theta): Prkcq<tm1Litt>/Prkcq<tm1Litt> PMID:15528385
- Chia1 (chitinase, acidic 1): Chia1<tm1.1Lof>/Chia1<tm1.1Lof> PMID:21836154
- Ccr4 (C-C motif chemokine receptor 4): Ccr4<tm1Pwr>/Ccr4<tm1Pwr> PMID:12154006
- Il4 (interleukin 4): Il4<tm2Nnt>/Il4<tm2Nnt> PMID:17182558; Il4<tm1Rao>/Il4<tm1Rao> PMID:12150890; Il4/Il13<tm3Anjm>/Il4/Il13<tm3Anjm> PMID:11591797
- Rsad2 (radical S-adenosyl methionine domain containing 2): Rsad2<tm1Kchc>/Rsad2<tm1Kchc> PMID:19047684
- Ccrl2 (C-C motif chemokine receptor-like 2): Ccrl2<tm1Ssoz>/Ccrl2<tm1Ssoz> PMID:20606167
- Fpr2 (formyl peptide receptor 2): Fpr2<tm1.2Jimw>/Fpr2<tm1.2Jimw> PMID:20200280
- Nfil3 (nuclear factor, interleukin 3, regulated): Nfil3<tm1.1Kubo>/Nfil3<tm1.1Kubo> PMID:21460847
- Rad50 (RAD50 double strand break repair protein): Rad50<tm1Flv>/Rad50<tm1Flv> PMID:15608641; Rad50<tm4.1Flv>/Rad50<tm4.1Flv> PMID:23569250; Rad50<tm3.1Flv>/Rad50<tm3.1Flv> PMID:23569250; 1 more
- Nfatc2ip (nuclear factor of activated T cells, cytoplasmic, calcineurin dependent 2 interacting protein): Nfatc2ip<tm1.1Glm>/Nfatc2ip<tm1.1Glm> PMID:20133688
- Il17rb (interleukin 17 receptor B): Il17rb<tm1Bud>/Il17rb<tm1Bud> PMID:18768888; Il17rb<tm1Tgi>/Il17rb<tm1Tgi> PMID:22346732
- Bhlhe41 (basic helix-loop-helix family, member e41): Bhlhe41<tm1.2Cdon>/Bhlhe41<tm1.2Cdon> PMID:19881507
- Il13 (interleukin 13): Il13<tm1Anjm>/Il13<tm1Anjm> PMID:11323701; Il13<tm1.1Anjm>/Il13<tm1.1Anjm> PMID:11591797; Il4/Il13<tm3Anjm>/Il4/Il13<tm3Anjm> PMID:11591797
- Hrh1 (histamine receptor H1): Hrh1<tm1Wtn>/Hrh1<tm1Wtn> PMID:16680192
- Ms4a4a (membrane-spanning 4-domains, subfamily A, member 4A): Ms4a4a<em1Wwz>/Ms4a4a<em1Wwz> PMID:32589266
- Il21r (interleukin 21 receptor): Il21r<tm1Day>/Il21r<tm1Day> PMID:19075398; Il21r<tm1Day>/Il21r<tm1Day> PMID:16778988
- Sdc1 (syndecan 1): Sdc1<tm1Cma>/Sdc1<tm1Cma> PMID:16495570
- Nfatc2 (nuclear factor of activated T cells, cytoplasmic, calcineurin dependent 2): Nfatc2<tm1Rao>/Nfatc2<tm1Rao> PMID:12150890
- Ccr1 (C-C motif chemokine receptor 1): Ccr1<tm1Cge>/Ccr1<tm1Cge> PMID:15593301
- Rnf128 (ring finger protein 128): Rnf128<tm1Cdon>/Rnf128<tm1Cdon> PMID:20493730
- Lig4 (ligase IV, DNA, ATP-dependent): Lig4<tm2.1Fwa>/Lig4<tm2.1Fwa> PMID:20133615
- Mirc14: Mirc14<tm1.1Ankr>/Mirc14<tm1.1Ankr> PMID:23589855
- Il19 (interleukin 19): Il19<tm2Vlcg>/Il19<tm2Vlcg> PMID:25794104
- Nme2 (NME/NM23 nucleoside diphosphate kinase 2): Nme2<Gt(69C10)Cmhd>/Nme2<Gt(69C10)Cmhd> PMID:20884616
- Chi3l1 (chitinase 3 like 1): Chi3l1<tm1Eli>/Chi3l1<tm1Eli> PMID:19414556
- Tcra-J (T cell receptor alpha, joining region): Tcra-J<tm1Tgi>/Tcra-J<tm1Tgi> PMID:12669034; Tcra-J<tm1Tgi>/Tcra-J<tm1Tgi> PMID:22346732

Identifier: MP:0008673
Synonyms: decreased IL-13 secretion; decreased IL13 secretion; reduced IL-13 secretion; reduced IL13 secretion
Parent terms: is a abnormal interleukin-13 secretion
